Disease: Atrial Premature Complexes
Species: Homo sapiens
Database: DisGeNET, all sources
UMLS: C0033036
Class: Disease or Syndrome

Score 0.1 to 0.3 (8):
- SCN5A (sodium voltage-gated channel alpha subunit 5)
- APC (APC regulator of Wnt signaling pathway)
- CTNNB1 (catenin beta 1)
- GJA5 (gap junction protein alpha 5)
- MUTYH (mutY DNA glycosylase)
- TP53 (tumor protein p53)
- TTN (titin)
- KCNE2 (potassium voltage-gated channel subfamily E regulatory subunit 2)

Score below 0.1, mostly text-mined (175):
KRAS, GSTP1, BRCA2, DCC, BRCA1, CDH1, TNKS, CDKN2A, FAP, CXCL8, MCC, MGMT, MLH1, MYC, PIK3CA, PIK3CB, PIK3CD, PIK3CG, RASSF1, MIR135B, ACTB, DNMT1, F2R, FOXO1, HNF4A,
IL10, IL15, PTGS2, CXCR4, REEP5, APC2, MAPRE1, ARHGEF4, LEF1, AFAP1, H3P10, ACTC1, GRK3, AFP, AKT1, ANXA5, APOH, APP, ARSA, CCND1, BCL2, BLM, BRAF, CAV1, CBR1,
CD44, CD74, CDKN2D, CEACAM5, CHEK1, CCR7, CSF2, CTBP1, CYP2A7, DLD, DMBT1, EGFR, EMP2, ERBB4, ESR1, FEN1, GAST, GLI1, GLI3, H2AX, HDAC2, IFNA1, IFNA13, IL6, TNFRSF9,
ILK, IRF1, LAMA3, SMAD4, MDM2, MET, NR3C2, MRC1, MSH2, MSH3, MSI1, MUC1, ODC1, OGG1, PAFAH1B1, SERPINE1, ABCB1, PLG, PLK1, POLB, PPARD, PPARG, PROC, PROS1, PSMD10,
PTCH1, PTEN, RAC1, RET, CCL2, CCL21, CXCL12, SGK1, SOAT1, SOX9, STAT1, TCF4, TCF7L2, PPP1R11, TFAM, TGFB2, TNF, TRPV1, XPO1, USP7, PLA2G7, MIA, AXIN2, LGR5, DEGS1,
TNFSF9, CCN5, KLF4, SMAD5-AS1, BCL2L11, ABCB6, YAP1, OLFM4, NES, KIF3A, WIF1, SPEN, PPRC1, MKRN1, IL17RA, CHD5, SND1, SLC25A24, IL22, UBR5, NLK, PACC1, PRX, IL21, RHBDF1,
ANAPC1, CDC73, PALB2, VANGL1, IL33, PPM1L, C9orf72, HCA1, CISD3, FMN1, MIR106A, MIR126, MIR155, MIR205, MIR21, MIR27A, MIR31, MIR34A, MIR375, MIR582, CEMP1, CD24, LINC01133, MIA-RAB4B, SNORD138
